# carbohydrate catabolic process

Organism: Danio rerio
Source: ZFIN single-gene phenotypes, by affected structure or process
Aspect: biological process

The chemical reactions and pathways resulting in the breakdown of carbohydrates, any of a group of organic compounds based of the general formula Cx(H2O)y.

Genes whose perturbation gives this phenotype (1):
- cox7a1 (cytochrome c oxidase subunit 7A1): (decreased occurrence) cox7a1<brn6/brn6> ZDB-PUB-240505-3

Further genes annotated to more specific terms (5):
- unm_m73
- scn1lab (sodium channel, voltage-gated, type I like, alpha b)
- etfdh (electron transfer flavoprotein dehydrogenase)
- mpi (mannose phosphate isomerase)
- pparab (peroxisome proliferator-activated receptor alpha b)

Identifier: GO:0016052
Synonyms: carbohydrate breakdown; carbohydrate catabolism; carbohydrate degradation; catabolic carbohydrate metabolic process; catabolic carbohydrate metabolism
Parent terms: is a carbohydrate metabolic process; is a catabolic process
Child terms with annotated genes: polysaccharide catabolic process (1); glycolytic process (4); monosaccharide catabolic process (1)
